Organism: Homo sapiens
Source: Enrichr library Rare Diseases AutoRIF Gene Lists
Set type: genes associated with a disease
Resource: https://amp.pharm.mssm.edu/geneshot/

Genes (126):
- NAPB (NSF attachment protein beta)
- EGF (epidermal growth factor)
- CD19 (CD19 molecule)
- PVR (PVR cell adhesion molecule)
- IL6 (interleukin 6)
- C7 (complement C7)
- SLC12A3 (solute carrier family 12 member 3)
- HLA-B (major histocompatibility complex, class I, B)
- PML (PML nuclear body scaffold)
- IDS (iduronate 2-sulfatase)
- TF (transferrin)
- GAL (galanin and GMAP prepropeptide)
- TG (thyroglobulin)
- TP53 (tumor protein p53)
- KY (kyphoscoliosis peptidase)
- ICAM1 (intercellular adhesion molecule 1)
- MARS1 (methionyl-tRNA synthetase 1)
- TTPA (alpha tocopherol transfer protein)
- SNRPN (small nuclear ribonucleoprotein polypeptide N)
- CHRNA7 (cholinergic receptor nicotinic alpha 7 subunit)
- KIT (KIT proto-oncogene, receptor tyrosine kinase)
- RAN (RAN, member RAS oncogene family)
- ADAMTS13 (ADAM metallopeptidase with thrombospondin type 1 motif 13)
- ACR (acrosin)
- HLA-DRB1 (major histocompatibility complex, class II, DR beta 1)
- SCD (stearoyl-CoA desaturase)
- SHBG (sex hormone binding globulin)
- GLA (galactosidase alpha)
- CD40 (CD40 molecule)
- ERG (ETS transcription factor ERG)
- PSD (pleckstrin and Sec7 domain containing)
- CD5 (CD5 molecule)
- PAH (phenylalanine hydroxylase)
- SRI (sorcin)
- ATM (ATM serine/threonine kinase)
- SSB (small RNA binding exonuclease protection factor La)
- POLE (DNA polymerase epsilon, catalytic subunit)
- PAM (peptidylglycine alpha-amidating monooxygenase)
- PCNA (proliferating cell nuclear antigen)
- FMR1 (fragile X messenger ribonucleoprotein 1)
- HLA-DRB4 (major histocompatibility complex, class II, DR beta 4)
- SCN5A (sodium voltage-gated channel alpha subunit 5)
- FAS (Fas cell surface death receptor)
- XRCC6 (X-ray repair cross complementing 6)
- CCN2 (cellular communication network factor 2)
- C5 (complement C5)
- IGFBP3 (insulin like growth factor binding protein 3)
- C6 (complement C6)
- RPL7 (ribosomal protein L7)
- CD34 (CD34 molecule)
- CRP (C-reactive protein)
- ALK (ALK receptor tyrosine kinase)
- TPO (thyroid peroxidase)
- FOXP3 (forkhead box P3)
- CD4 (CD4 molecule)
- MLH1 (mutL homolog 1)
- MECP2 (methyl-CpG binding protein 2)
- CA1 (carbonic anhydrase 1)
- REN (renin)
- MYC (MYC proto-oncogene, bHLH transcription factor)
- FBN1 (fibrillin 1)
- ADM (adrenomedullin)
- HNRNPA2B1 (heterogeneous nuclear ribonucleoprotein A2/B1)
- INHA (inhibin subunit alpha)
- RO60 (Ro60, Y RNA binding protein)
- RHO (rhodopsin)
- PRNP (prion protein (Kanno blood group))
- SACS (sacsin molecular chaperone)
- HLA-A (major histocompatibility complex, class I, A)
- AARD (alanine and arginine rich domain containing protein)
- DR1 (down-regulator of transcription 1)
- NSF (N-ethylmaleimide sensitive factor, vesicle fusing ATPase)
- KL (klotho)
- BCR (BCR activator of RhoGEF and GTPase)
- CFTR (CF transmembrane conductance regulator)
- BAD (BCL2 associated agonist of cell death)
- ITCH (itchy E3 ubiquitin protein ligase)
- GPI (glucose-6-phosphate isomerase)
- ACE (angiotensin I converting enzyme)
- PIP (prolactin induced protein)
- PALM (paralemmin)
- SRC (SRC proto-oncogene, non-receptor tyrosine kinase)
- CD28 (CD28 molecule)
- APC (APC regulator of Wnt signaling pathway)
- C3 (complement C3)
- SARS1 (seryl-tRNA synthetase 1)
- TNF (tumor necrosis factor)
- MAL (mal, T cell differentiation protein (MAL blood group))
- BPI (bactericidal permeability increasing protein)
- EGFR (epidermal growth factor receptor)
- PSIP1 (PC4 and SRSF1 interacting protein 1)
- HBA1 (hemoglobin subunit alpha 1)
- HP (haptoglobin)
- SNRNP70 (small nuclear ribonucleoprotein U1 subunit 70)
- ARC (activity regulated cytoskeleton associated protein)
- RIDA (reactive intermediate imine deaminase A)
- NF1 (neurofibromin 1)
- HPRT1 (hypoxanthine phosphoribosyltransferase 1)
- PTH (parathyroid hormone)
- ADA (adenosine deaminase)
- CAPS (calcyphosine)
- CA3 (carbonic anhydrase 3)
- FRY (FRY microtubule binding protein)
- MSN (moesin)
- CD14 (CD14 molecule)
- VIP (vasoactive intestinal peptide)
- CIC (capicua transcriptional repressor)
- POMC (proopiomelanocortin)
- GPT (glutamic--pyruvic transaminase)
- AGA (aspartylglucosaminidase)
- C2 (complement C2)
- CYP19A1 (cytochrome P450 family 19 subfamily A member 1)
- NAV1 (neuron navigator 1)
- PRKN (parkin RBR E3 ubiquitin protein ligase)
- MPO (myeloperoxidase)
- APP (amyloid beta precursor protein)
- VWF (von Willebrand factor)
- CA2 (carbonic anhydrase 2)
- HAL (histidine ammonia-lyase)
- AIP (AHR interacting HSP90 co-chaperone)
- PTS (6-pyruvoyltetrahydropterin synthase)
- CAD (carbamoyl-phosphate synthetase 2, aspartate transcarbamylase, and dihydroorotase)
- SNRPF (small nuclear ribonucleoprotein polypeptide F)
- IL10 (interleukin 10)
- FGF23 (fibroblast growth factor 23)
- NTS (neurotensin)

Set: Sharp syndrome
